increased cell population proliferation in somite
Xenopus laevis, Xenbase phenotype annotations

An increased occurrence of cell population proliferation in somite.

Identifier: XPO:0135112

Genes whose perturbation gives this phenotype (2):
- lbx1.L (ladybird homeobox 1 L homeolog): mRNA injection PMID:16339190
- lbx1.S (ladybird homeobox 1 S homeolog): mRNA injection PMID:16339190
